GOCC_POSTSYNAPTIC_SPECIALIZATION_INTRACELLULAR_COMPONENT
Homo sapiens, MSigDB 2026.2.Hs, GO cellular component

postsynaptic specialization, intracellular component

Exact source: GO:0099091

Members (27):
ACTN2, LYN, GPHN, GRIA1, DLG4, SH3GL3, FABP5, CTNNB1, PSD, BAIAP2, PRR7, FAM81A, PTEN, SIPA1L3, NSF, FYN, CTNNA2, IQSEC1, PTK2B, TANC1, TNIK, GRID2IP, ZDHHC5, SLC30A1, USP6,
CFL1, CRIPT
